Disease: schwannomatosis
Species: Rattus norvegicus
Database: Rat Genome Database disease ontology annotations
Description: A RASopathy characterized by the development of schwannomas or hybrid nerve sheath tumors.
Identifier: DOID:3204
Synonyms: congenital cutaneous neurilemmomatosis; neurilemmomatosis; neurinomatosis; SWN
Parent terms: is a RASopathy; is a neurilemmoma; is a neurofibromatosis
Child terms with annotated genes: schwannomatosis 1 (3); schwannomatosis 2 (2); vestibular schwannomatosis (3)
Evidence codes: ISO sequence orthology

Genes annotated directly (2):
- Lztr1 (leucine zipper like post translational regulator 1): ISO from ClinVar PMID:16199547; ISO from CTD PMID:24362817; ISO PMID:25480913; 2 more
- Smarcb1 (SWI/SNF related BAF chromatin remodeling complex subunit B1): ISO PMID:22038540; ISO from CTD PMID:24362817; ISO from ClinVar PMID:25741868; 2 more

Further genes annotated to more specific terms (4):
Vegfa, Lrsam1, Smarce1, Nf2
